CACCCUG
Mus musculus, miEAA, miRBase Seed family mature

microRNAs (3):
- mmu-miR-7068-3p
- mmu-miR-7023-3p
- mmu-miR-7018-3p
